Organism: Homo sapiens
Source: Harmonizome dataset ENCODE Transcription Factor Binding Site Profiles
Set type: transcription factor binding site profile
Association: gene-transcription factor binding site profile associations by binding of transcription factor near transcription start site of gene in cell line
Measurement: transcription factor DNA-binding by ChIP-seq

Genes (2001):
A1BG, A1BG-AS1, AANAT, AARSD1, ABCB8, ABHD11, ABHD2, ABHD8, ABRACL, ABT1, ACADS, ACAP2, ACAP3, ACBD3, ACKR4, ACOT13, ACOT8, ACSL3, ACTR1A, ACY1, ACY3, ADA2, ADAM10, ADAMTS1, ADCK5,
ADHFE1, ADM, AFG1L, AFG3L1P, AFTPH, AGBL3, AGO4, AGPAT4-IT1, AGRP, AGTPBP1, AHCYL2, AHRR, AIFM1, AK9, AKAP1, AKAP8, AKAP8L, AKIP1, AKT3, ALDH16A1, ALDH1B1, ALDH3B2, ALG1, ALG11, ALG12,
ALG3, ALG6, AMER1, AMIGO3, AMZ2, AMZ2P1, ANAPC16, ANKAR, ANKRD13D, ANKRD28, ANKRD36BP1, ANKRD53, ANKZF1, ANO8, ANP32E, ANXA11, ANXA2R, ANXA4, AP3S1, AP3S2, AP4S1, APAF1, APBA3, APC, APEH,
APEX1, APLF, APOL6, APOLD1, APOO, ARF4, ARFGEF2, ARFIP1, ARFIP2, ARHGAP11B, ARHGAP12, ARHGAP19, ARHGAP19-SLIT1, ARHGAP23, ARHGAP27P1, ARHGAP30, ARHGAP5, ARHGAP5-AS1, ARHGEF25, ARID4B, ARK2N, ARL13B, ARL2, ARL2-SNX15, ARL3,
ARL6IP1, ARL6IP4, ARL8A, ARMC5, ARMCX6, ARMH3, ARSG, ARV1, ASB16-AS1, ASB3, ASB7, ASCC1, ATAD2B, ATF1, ATF7IP2, ATG12, ATG14, ATG4A, ATG5, ATG7, ATG9A, ATL2, ATP1A1-AS1, ATP23, ATP5F1A,
ATP5F1E, ATP5MJ, ATP5PD, ATP6V1D, ATP6V1E1, ATP6V1F, ATP6V1G2, ATP7B, ATPAF1, ATXN3, ATXN7L1, AUP1, AURKAIP1, AVL9, B3GALNT2, B3GLCT, B3GNT1, B4GALT7, BABAM1, BACC1, BACE1-AS, BACH1, BACH2, BAG5, BAGE,
BAGE2, BAGE3, BAGE4, BAGE5, BANF1, BAX, BAZ2A, BBOF1, BBS1, BBS10, BCAP29, BCDIN3D, BCL2L13, BCL6, BCLAF3, BCORL1, BET1, BEX3, BEX4, BICDL3P, BICRAL, BIN2, BLCAP, BLOC1S3, BLOC1S4,
BLTP3A, BMAL1, BMP10, BMP2K, BNIPL, BOLA1, BORCS5, BORCS6, BORCS7, BORCS7-ASMT, BORCS8, BORCS8-MEF2B, BRAF, BRCA1, BRD10, BRD4, BRD9, BTBD6, BTBD9, BTF3L4, BTN2A1, BTRC, C11orf24, C11ORF48, C11orf68,
C11orf71, C12orf43, C12orf57, C16orf95, C19orf25, C19orf33, C1orf50, C1QL3, C1RL-AS1, C20orf96, C22orf23, C2CD4B, C2orf42, C4orf46, C9orf43, CACTIN, CALCOCO2, CALM3, CALR, CAMK1D, CAMK4, CAMKMT, CANT1, CAPN1, CAPNS1,
CARD16, CARNS1, CASC15, CASKIN2, CATSPER2, CATSPERQ, CBFA2T2, CBX1, CBX3, CBX8, CBY1, CCDC125, CCDC127, CCDC142, CCDC148, CCDC163, CCDC186, CCDC22, CCDC43, CCDC51, CCDC61, CCDC90B, CCDC97, CCNDBP1, CCNQ,
CCSAP, CCT6A2P, CD1C, CD24, CD2AP, CD99L2, CDC26, CDC37, CDC40, CDC42SE1, CDK10, CDK19, CDK3, CDK5RAP3, CDK7, CDK8, CDS2, CDT1, CENPB, CENPBD1P, CENPH, CENPN, CENPQ, CENPV, CEP104,
CEP162, CEP20, CEP41, CEP57L1, CEP83, CEP89, CERS5, CERS6, CES2, CFAP126, CFAP206, CFAP210, CFAP251, CFAP418, CFDP1, CFL2, CGRRF1, CHAC2, CHCHD2, CHCHD7, CHD8, CHEK2, CHIC2, CHMP1A, CHMP1B,
CHST12, CHST14, CIAO2B, CIPC, CISH, CITED2, CLCN3, CLDN15, CLIP3, CLN3, CMC2, CMPK1, CNEP1R1, CNIH2, CNNM2, CNOT4, CNTROB, COA3, COA7, COA8, COG5, COG7, COLGALT1, COMMD10, COMT,
COPS2, COPS7B, COQ6, COX10, COX11, COX14, COX19, COX7C, CPAP, CPPED1, CPSF1, CPT1A, CPTP, CRADD, CREB3L2, CREB3L4, CREBL2, CREBRF, CRELD2, CREM, CRK, CRYGS, CSF2RA, CSGALNACT2, CSKMT,
CSNK1G2-AS1, CSTB, CSTF2T, CTAGE7P, CTDSP1, CTNNB1, CUEDC2, CUZD1, CWC27, CXorf58, CXorf65, CYB561D1, CYB5D1, CYB5R3, CYC1, CYCSP52, CYP2D7, CYP2R1, CYP4F35P, CYSTM1, DALRD3, DAPK3, DBF4B, DBIL5P2, DCAF10,
DCAKD, DCP1B, DCXR, DDA1, DDB2, DDIT4, DDX24, DDX28, DDX56, DECR1, DEDD2, DEGS1, DENND2B, DENND4B, DEPDC1B, DEPDC4, DFFB, DGCR6L, DHRS12, DHRS4, DHRS4-AS1, DHRS7, DHRS7B, DHX37, DHX40,
DHX57, DIPK1A, DIPK2A, DLEU2L, DMAC2, DMWD, DMXL2, DNAAF10, DNAAF8, DNAH3, DNAJA3, DNAJB2, DNAJB7, DNAJB9, DNAJC21, DNAJC25, DNAJC25-GNG10, DNAL1, DNASE1L1, DNASE1L2, DND1, DNHD1, DNM2, DOCK4, DOCK9,
DOP1B, DPM2, DPM3, DPP3, DPRXP4, DRAP1, DRAXIN, DRC9, DSTNP2, DSTYK, DTX2P1-UPK3BP1-PMS2P11, DUS2, DUS4L, DUSP1, DUSP10, DUSP2, DUSP4, DYM, DYNC1I2, DYNLT2B, DYRK1B, EAF1, ECE2, ECH1, EEPD1,
EFCAB7, EFHC1, EFR3A, EGR1, EID1, EID2, EID2B, EIF1AD, EIF2S1, EIF3H, EIF3IP1, EIF3K, EIF3L, ELF2, ELFN1, ELMO3, ELP4, ELP6, EMC7, EMD, EME1, ENDOV, ENTPD5, EOLA1, EOLA2,
EPC2, EPCIP-AS1, ERAL1, ERI2, ERLEC1, ERP27, ERVK13-1, ESR2, ESRRA, ETAA1, ETFDH, EXOC2, EXOC4, EXOG, EYA3, F11R, F8A1, F8A2, FAHD2A, FAM161B, FAM162A, FAM174A, FAM20B, FAM216A, FAM24B,
FAM24B-CUZD1, FANCF, FASTKD5, FBRSL1, FBXL17, FBXL18, FBXL6, FBXO28, FBXO31, FBXO34, FBXO42, FBXO45, FBXO48, FBXO5, FBXO6, FEM1B, FERMT2, FHIP1B, FIG4, FKBP11, FKBP1AP1, FKTN, FLJ42393, FMNL3, FNBP1L,
FOXB1, FOXJ3, FOXN2, FOXN3, FOXO3B, FOXP1, FRG1BP, FRS2, FTH1P3, FTO, FUT8, FUZ, FZD1, G6PD, GAA, GABPB2, GADD45B, GALC, GALE, GALK2, GALNT1, GAMT, GAPVD1, GAS8-AS1, GATAD2B,
GATD1, GBA1, GBA1LP, GCDH, GCLC, GEMIN6, GET3, GFER, GGA3, GGPS1, GGT7, GHDC, GHRLOS, GINS3, GLA, GLO1, GLYR1, GMEB1, GMFB, GNAI3, GNL3L, GNPTG, GOLGB1, GOSR2, GOT1,
GPALPP1, GPHN, GPN3, GPR146, GPS1, GPX2, GSDMB, GSR, GSTK1, GTF2E1, GTF2F2, GTF2H1, GTF3C2, GTPBP3, GYPE, GYS1, GZMM, H1-3, H1-4, H2AC12, H2AC13, H2AC15, H2AC17, H2AC19, H2AC4,
H2AC7, H2AC8, H2AX, H2BC10, H2BC12, H2BC13, H2BC15, H2BC17, H2BC3, H2BC5, H2BC7, H2BC8, H2BC9, H3C1, H3C10, H3C11, H3C12, H3C2, H3C3, H3C4, H3C6, H3C7, H3C8, H4C1, H4C12,
H4C13, H4C5, H4C8, H4C9, HAPLN3, HASPIN, HAUS1, HAUS3, HAUS4, HCCS, HDGFL3, HDHD2, HDHD3, HECA, HECTD2, HERC2P9, HES1, HEXB, HEXIM2, HIKESHI, HINFP, HINT2, HIPK3, HLA-H, HMBS,
HMG20B, HMGCL, HMGN1, HNRNPA2B1, HNRNPH2, HNRNPUL2, HNRNPUL2-BSCL2, HOMER1, HOMEZ, HOXA4, HOXA5, HOXA7, HPRT1, HPS5, HSCB, HSD17B1, HSP90AB4P, HSPB9, HTRA2, HYAL3, HYCC2, ID2, ID3, IDUA, IER3IP1,
IFI27L1, IFITM1, IFT81, IFTAP, IGF1R, IGFLR1, IKBIP, IKBKG, IL10RB, IL17RA, IL4R, ILK, ILRUN, IMMP1L, IMPA1, INAFM1, ING2, INO80B, INO80B-WBP1, INSIG2, INTS11, IRAK1BP1, IRF2, IRF3, IRS1,
IRX3, ISCA2, ISG15, ISOC1, IST1, ITGA10, ITGA2, ITGB3BP, ITM2A, ITPA, ITPK1-AS1, ITPR2, ITSN2, JAGN1, JMJD1C, JMJD6, JMY, JPT1, JUN, JUNB, JUND, KAT2A, KAT6A, KBTBD2, KCMF1,
KCNAB3, KCNE1, KCTD1, KCTD13, KCTD18, KCTD2, KCTD4, KCTD5, KCTD6, KGD4, KIAA0930, KICS2, KIF18A, KIF27, KIFAP3, KIFC2, KLHL24, KLHL25, KLHL26, KLHL34, KLHL7, KMT5B, KPNA1, KRABD2, KRT10-AS1,
KTN1, KTN1-AS1, KXD1, LAGE3, LAIR1, LAMP1, LAMTOR2, LAMTOR4, LANCL2, LARP1B, LCLAT1, LCOR, LCORL, LDLRAD4, LENG8, LEPROTL1, LIG1, LIMA1, LINC00029, LINC00051, LINC00235, LINC00339, LINC00515, LINC00852, LINC01465,
LINC02210, LINC03040, LINS1, LLGL2, LMAN2L, LMBR1L, LMLN, LNPK, LOC100130705, LOC100130950, LOC100131691, LOC100132781, LOC100133091, LOC100134368, LOC100287042, LOC100288123, LOC100288637, LOC100288778, LOC100288846, LOC100294362, LOC100335030, LOC100505549, LOC100506469, LOC100506548, LOC100506713,
LOC100507424, LOC100507501, LOC113230, LOC153684, LOC283922, LOC286437, LOC389247, LOC389765, LOC391322, LOC399815, LOC401134, LOC441242, LOC441454, LOC642236, LOC643339, LOC644656, LOC646214, LOC646471, LOC652276, LOC728084, LOC728730, LOC728752, LOC81691, LOC93622, LOH12CR2,
LONRF1, LOX, LPXN, LRCH3, LRRC27, LRRC37B, LRRC8C, LRRC8C-DT, LRRN4CL, LSM10, LSM5, LUC7L3, LYG1, LYL1, LYPLA2, LYPLAL1, LZIC, MAB21L2, MACROD1, MAD2L2, MAGEE1, MALT1, MAML2, MAN2B1, MANBA,
MANEA, MAP10, MAP1LC3B, MAP1S, MAP3K10, MAP3K11, MAP3K12, MAP4, MAP4K3, MAPK14, MAPKAP1, MAPKAPK3, MAPRE1, MARS2, MAST1, MAU2, MAZ, MBD5, MBOAT2, MBOAT4, MCEE, MED11, MED13L, MED18, MED24,
MED25, MED7, MEMO1, METAP1D, METRN, METTL15, METTL23, METTL6, MFNG, MGC12916, MGC72080, MGMT, MGRN1, MIB1, MIB2, MICALL1, MICU1, MIEN1, MIF4GD, MIGA1, MIIP, MINDY1, MINDY2, MIR101-1, MIR103A1,
MIR103B1, MIR106A, MIR1181, MIR1184-1, MIR1184-2, MIR1184-3, MIR1237, MIR1260B, MIR1276, MIR1277, MIR1284, MIR1296, MIR130B, MIR140, MIR141, MIR142, MIR144, MIR186, MIR18B, MIR191, MIR195, MIR19B2, MIR200C, MIR20B, MIR21,
MIR2110, MIR23B, MIR26A2, MIR26B, MIR27B, MIR301A, MIR301B, MIR30C1, MIR3121, MIR3130-1, MIR3130-2, MIR3143, MIR3146, MIR3157, MIR3162, MIR3176, MIR3188, MIR326, MIR339, MIR363, MIR3648-1, MIR3671, MIR3679, MIR3687-1, MIR3714,
MIR3928, MIR3942, MIR424, MIR425, MIR4254, MIR4273, MIR4292, MIR4295, MIR4315-1, MIR4315-2, MIR4420, MIR4434, MIR4458, MIR4484, MIR4492, MIR4517, MIR451A, MIR451B, MIR4522, MIR4633, MIR4647, MIR4653, MIR4657, MIR4658, MIR4665,
MIR4676, MIR4677, MIR4680, MIR4685, MIR4691, MIR4695, MIR4706, MIR4707, MIR4709, MIR4711, MIR4723, MIR4730, MIR4732, MIR4738, MIR4743, MIR4745, MIR4761, MIR4766, MIR4769, MIR4785, MIR4793, MIR497, MIR503, MIR504, MIR505,
MIR550A1, MIR553, MIR601, MIR628, MIR635, MIR637, MIR638, MIR641, MIR663A, MIR671, MIR769, MIR874, MIR92A2, MIR92B, MIRLET7A1, MIRLET7BHG, MIRLET7F1, MIRLET7I, MIS18A, MIX23, MKRN1, MKRN2, MLLT11, MLXIP, MMACHC,
MMGT1, MMUT, MNAT1, MON1A, MON2, MORF4L2, MORN1, MORN2, MORN5, MPHOSPH10, MPHOSPH6, MPV17, MRFAP1, MRI1, MRPL17, MRPL27, MRPL38, MRPL4, MRPL41, MRPL48, MRPL50, MRPL58, MRPS12, MRPS14, MRPS17,
MRPS21, MRPS23, MRPS9, MRS2P2, MRTFA, MSMP, MSRB2, MST1, MST1P2, MTCH2, MTERF2, MTFR1L, MTHFD2L, MTIF3, MTMR3, MTMR8, MX1, MYL11, MYL12B, NAA38, NAA60, NAA80, NAAA, NANOS3, NAPB,
NAPEPLD, NAT14, NBAS, NBPF1, NBPF10, NBR2, NCOA1, NCOR1, NDFIP1, NDUFA1, NDUFA12, NDUFA5, NDUFA7, NDUFA8, NDUFAF3, NDUFB3, NDUFS4, NDUFS5, NECAP1, NECTIN3, NEK9, NELFB, NEMP1, NEURL4, NF2,
NFKBIL1, NGRN, NHLRC3, NIPA1, NIPA2, NIPSNAP1, NIPSNAP2, NIPSNAP3A, NIT1, NKAP, NKAPP1, NKTR, NLGN2, NLK, NMNAT1, NMT1, NOP10, NOTCH2NLA, NPBWR1, NPC2, NPR2, NQO2, NR2C2AP, NRIP1, NRIP2,
NRON, NSL1, NSMCE2, NSUN2, NT5C, NTAQ1, NTMT2, NUCB1, NUDT4, NUDT4B, NUDT8, NUFIP1, NUMB, NUP42, NUSAP1, NXF1, OFD1, OGDH, OGG1, OIP5, OLMALINC, OR2D2, OR2D3, OR2T1, OR4D5,
OR52I1, ORC4, ORMDL3, OS9, OSBPL3, OSBPL8, OSGEP, OSTC, OTUD1, OVCA2, OXA1L, OXTR, P3H1, PABIR1, PABIR3, PACS2, PAG1, PAM, PAM16, PANX1, PAQR8, PARP11, PARP2, PARS2, PAXBP1,
PAXX, PBX2, PC, PCBP3, PCCA, PCDH10, PCDH9, PCGF1, PCGF5, PCMTD1, PCMTD2, PCNX3, PCNX4, PCP2, PCYOX1L, PCYT1A, PDE3B, PDE4DIP, PDHA2, PDP2, PDSS1, PDXK, PECAM1, PEF1, PEX10,
PEX19, PEX2, PEX39, PFDN2, PFN1P2, PGAM4, PGAP6, PGBD4, PGLS, PGM1, PGRMC1, PHACTR4, PHAX, PHF23, PHLPP2, PHOSPHO2, PHOSPHO2-KLHL23, PI4K2B, PI4KA, PICALM, PIEZO1, PIF1, PIGA, PIGB, PIGH,
PIGL, PIGM, PIGY, PIK3C2A, PIK3C2B, PIK3CA, PIMREG, PITX1, PJA2, PKN1, PKP4, PLA2G4B, PLA2G6, PLAG1, PLCL2, PLEC, PLEKHF2, PLGRKT, PLOD3, PLP2, PLPP6, PLS1, PMS2CL, PNPLA6, PNPLA7,
POLE3, POLI, POLR1F, POLR2F, POLR2G, POLR2H, POLR2I, POLR2J3, POLR2K, POLR3H, POM121, POMZP3, POP4, POP7, POU5F2, PPCDC, PPDPF, PPHLN1, PPIG, PPM1D, PPM1G, PPM1M, PPOX, PPP1R12B, PPP1R12C,
PPP1R15A, PPP1R3E, PPP2CB, PPP2R3C, PPP3CC, PPTC7, PRDM10, PRDM10-DT, PRDX1, PRDX5, PREPL, PRH1, PRICKLE3, PRKAB2, PRKACB, PRMT1, PRMT6, PRORP, PROSER1, PRPF4, PRPS1, PRUNE1, PSEN1, PSENEN, PSMA1,
PSMB5, PSMB6, PSMB8, PSMD10, PSMD8, PSMG3, PSPN, PTGR3, PTK2B, PTPN1, PTPN4, PTPN6, PTPRA, PURA, PUSL1, PXDNL, PXMP4, PYCARD, PYGO2, PYM1, QPRT, QRICH2, QSER1, QSOX1, R3HCC1L,
RAB10, RAB1A, RAB1B, RAB20, RAB33A, RAB38, RAB40C, RAB5C, RAB7A, RABEP2, RABGEF1, RABL3, RAC3, RACK1, RAD51D, RAD54L2, RAF1, RANBP2, RANGRF, RASGEF1B, RBM23, RBM4, RBM43, RBM45, RBM7,
RBM8A, RBPJ, RCAN1, RCC1L, RCE1, RCN1, RDH14, RDH5, RENBP, REPIN1, RER1, RETREG3, REXO2, RFNG, RHOF, RHPN1, RHPN1-AS1, RIC8A, RILPL2, RING1, RLF, RLN3, RNASEH2A, RNASEK, RNASEK-C17orf49,
RNF11, RNF113A, RNF123, RNF151, RNF152, RNF185, RNF214, RNF24, RNF38, RNFT1, RNFT2, RNGTT, RNPEP, ROCK1P1, ROCK2, RPA1, RPA4, RPGRIP1L, RPIA, RPL10, RPL13P5, RPL19P12, RPL23AP53, RPL27A, RPL7L1,
RPLP2, RPP25L, RPPH1, RPRD2, RPS13, RPS2, RPS27, RPS27L, RPS28, RPS6KA4, RPS6KC1, RPTOR, RPUSD2, RRP36, RRP7BP, RRP8, RSPH3, RUNDC1, RUSF1, RUVBL2, S100A10, SAMD1, SAMD13, SAMD8, SAP30,
SAPCD2, SARAF, SARS2, SATB1, SAV1, SBF2, SCAF1, SCAMP1, SCAMP3, SCAND1, SCAP, SCARNA15, SCARNA2, SCARNA20, SCARNA23, SCARNA5, SCG5, SCIMP, SCMH1, SCYL2, SDAD1, SDF2L1, SDHA, SDHAF4, SDHAP3,
SDHC, SEC11A, SEC31B, SENP5, SEPHS2, SERINC5, SERPINB1, SERPINB8, SERPIND1, SESN1, SETD1A, SF3B5, SF3B6, SFMBT1, SFR1, SFXN2, SGF29, SGPP1, SGTA, SH3BP1, SH3GL1P1, SH3GL1P2, SHC1, SIGMAR1, SIL1,
SIPA1L1, SIPA1L2, SIRT2, SIRT6, SIT1, SKAP2, SKOR1, SKP1, SLAIN2, SLC12A6, SLC16A1, SLC16A13, SLC20A2, SLC25A12, SLC25A17, SLC25A19, SLC25A36, SLC25A37, SLC25A5, SLC25A5-AS1, SLC25A51, SLC30A9, SLC33A2, SLC35A1, SLC35F6,
SLC37A3, SLC38A1, SLC38A9, SLC39A1, SLC39A5, SLC41A1, SLC43A2, SLC46A3, SLC50A1, SLC52A2, SLC6A6, SLC7A5P2, SLFN12, SLFN13, SMAP1, SMAP2, SMCR5, SMIM12, SMIM14, SMIM19, SMIM5, SMIM8, SMTNL1, SMUG1, SMYD2,
SMYD4, SNAP29, SNHG29, SNHG5, SNHG9, SNORA10, SNORA11, SNORA16A, SNORA16B, SNORA17B, SNORA22, SNORA26, SNORA27, SNORA28, SNORA31, SNORA33, SNORA3A, SNORA44, SNORA47, SNORA50C, SNORA52, SNORA53, SNORA55, SNORA57, SNORA58,
SNORA5A, SNORA5B, SNORA5C, SNORA60, SNORA61, SNORA62, SNORA64, SNORA68, SNORA69, SNORA70, SNORA70D, SNORA70G, SNORA71B, SNORA71E, SNORA78, SNORD100, SNORD101, SNORD102, SNORD104, SNORD117, SNORD121B, SNORD124, SNORD138, SNORD139, SNORD15B,
SNORD1A, SNORD1B, SNORD20, SNORD21, SNORD22, SNORD25, SNORD26, SNORD27, SNORD28, SNORD29, SNORD30, SNORD31, SNORD32A, SNORD33, SNORD34, SNORD35A, SNORD35B, SNORD36A, SNORD36C, SNORD50A, SNORD50B, SNORD52, SNORD54, SNORD56, SNORD57,
SNORD58A, SNORD58C, SNORD60, SNORD66, SNORD72, SNORD73A, SNORD83A, SNORD83B, SNORD87, SNORD88A, SNORD88B, SNORD91A, SNORD91B, SNORD93, SNORD95, SNORD97, SNORD99, SNRPD1, SNX13, SNX18, SNX29, SNX32, SNX4, SOS2, SPACDR,
SPAG8, SPAG9, SPATA33, SPATA7, SPATS2, SPDYE3, SPRING1, SPRY2, SPRYD7, SPTAN1, SPTLC2, SRD5A1, SREBF1, SREK1IP1, SRFBP1, SRP54, SRP68, SRPK2, SSH2, ST20, ST20-AS1, ST20-MTHFS, STAM, STAM2, STARD3,
STARD7, STK10, STK38L, STK40, STRADB, STRN, STX4, STXBP4, SUCLG1, SUFU, SUGP1, SUMO1, SUV39H1, SWSAP1, SYAP1, SYNJ2BP, SYNJ2BP-COX16, SZRD1, TAB1, TACO1, TAF12, TAF13, TAF1C, TAF4B, TAF6L,
TAF7, TAFAZZIN, TALDO1, TANC1, TANGO2, TARS2, TAS2R14, TAS2R19, TAS2R30, TAS2R31, TAS2R4, TAS2R46, TAS2R5, TASOR2, TATDN3, TBC1D15, TBC1D20, TBC1D22A, TBC1D23, TBC1D3, TBC1D32, TBC1D3F, TBCB, TBCC, TBK1,
TBL3, TC2N, TCAF1, TCAIM, TCEAL4, TCEAL8, TCEAL9, TCP11L2, TDP2, TDRKH, TENT4B, TET3, TEX22, TFCP2, TGDS, THAP12, THAP5, THOP1, TIAM1, TIGD2, TIGD4, TIMELESS, TIMM10B, TIMM17A, TIMM8A,
TLX3, TMA7, TMED10P1, TMEM102, TMEM106A, TMEM11, TMEM120A, TMEM131, TMEM143, TMEM147, TMEM184B, TMEM185A, TMEM250, TMEM260, TMEM263, TMEM41B, TMEM88, TMEM89, TMEM94, TMEM97, TMEM9B, TMPRSS3, TMSB10, TMSB4X, TMUB2,
TNFAIP3, TNFRSF13C, TNFRSF1A, TNRC6B, TOB2, TOE1, TOMM7, TOR1AIP1, TOR4A, TP53, TP53BP2, TP53I13, TPRA1, TRAF7, TRAIP, TRAK1, TRAK2, TRAPPC1, TRAPPC2, TRERF1, TRIM35, TRIM37, TRIM5, TRIM66, TRIP13,
TRIT1, TRMT1, TRMT10B, TRMT112, TRMT61B, TRNAU1AP, TRPV1, TSC22D1, TSG101, TSKU, TSN, TSPAN14, TSPYL4, TSR2, TSR3, TTC13, TTC31, TTC9C, TTTY14, TUBB4B, TUBG1, TWF1, TXN, TXNDC12, TXNRD2,
TYMSOS, U2AF1L4, UBA7, UBAC1, UBALD1, UBASH3A, UBB, UBE2D1, UBE2D4, UBE2G1, UBE2L6, UBE2M, UBE2O, UBE2S, UBE4A, UBL3, UBL4A, UBL5, UBL7, UBOX5, UBQLN4, UBXN1, UBXN2B, UBXN7, UBXN8,
UCN, UGCG, UGDH, ULK4, UNK, UNKL, UPF3A, UQCC1, UQCC3, UQCR10, UQCRFS1, URGCP, USB1, USF1, USO1, USP12, USP32, USP51, USP54, UST, UTP14C, UVRAG, VAPA, VCP, VKORC1,
VPS11, VPS18, VPS37B, VWA8, WARS1, WASF1, WASF2, WASH2P, WASHC5, WBP1, WBP1L, WDR13, WDR25, WDR37, WDR41, WDR44, WDR83, WDR89, WRAP53, WSB1, XKR5, XKR8, XRCC1, YAE1, YARS1,
YJU2B, YPEL3, ZBED4, ZBTB20-AS1, ZBTB3, ZBTB5, ZC3H12B, ZC3H6, ZCCHC10, ZCCHC9, ZCRB1, ZDHHC17, ZER1, ZFAND4, ZFP2, ZFP91, ZFP91-CNTF, ZFYVE9, ZHX1, ZHX1-C8orf76, ZIC2, ZKSCAN4, ZMAT5, ZMYM1, ZNF106,
ZNF117, ZNF133, ZNF136, ZNF137P, ZNF14, ZNF143, ZNF157, ZNF17, ZNF181, ZNF189, ZNF212, ZNF213, ZNF219, ZNF22, ZNF22-AS1, ZNF227, ZNF23, ZNF230, ZNF248, ZNF250, ZNF252P, ZNF252P-AS1, ZNF256, ZNF277, ZNF286B,
ZNF287, ZNF304, ZNF320, ZNF329, ZNF331, ZNF398, ZNF410, ZNF414, ZNF417, ZNF418, ZNF420, ZNF425, ZNF429, ZNF433, ZNF438, ZNF44, ZNF444, ZNF48, ZNF480, ZNF486, ZNF487, ZNF490, ZNF497, ZNF517, ZNF546,
ZNF552, ZNF559, ZNF559-ZNF177, ZNF564, ZNF566, ZNF573, ZNF584, ZNF593, ZNF594, ZNF595, ZNF596, ZNF597, ZNF605, ZNF623, ZNF627, ZNF653, ZNF670, ZNF670-ZNF695, ZNF674, ZNF675, ZNF682, ZNF684, ZNF696, ZNF70, ZNF708,
ZNF710, ZNF713, ZNF714, ZNF718, ZNF747, ZNF749, ZNF761, ZNF777, ZNF780A, ZNF780B, ZNF785, ZNF79, ZNF791, ZNF814, ZNF829, ZNF865, ZNF875, ZNF879, ZNF93, ZNHIT1, ZNRF2, ZSCAN12P1, ZSWIM1, ZSWIM3, ZXDA,
ZXDB

Gene list: H3K36me3_T-cell acute lymphoblastic leukemia_hg19_1
